# positive regulation of establishment of protein localization to telomere

Organism: Bos taurus
Source: Gene Ontology annotations
Aspect: biological process
Evidence codes: IEA electronic annotation

Any process that activates or increases the frequency, rate or extent of establishment of protein localization to telomere.

Genes annotated directly (1):
- WRAP53 (WD repeat containing antisense to TP53): involved in, IEA

Identifier: GO:1904851
Synonyms: positive regulation of establishment of protein localisation to telomere; positive regulation of establishment of protein localization to chromosome, telomeric region; up regulation of establishment of protein localisation to telomere; up regulation of establishment of protein localization to chromosome, telomeric region; up regulation of establishment of protein localization to telomere; up-regulation of establishment of protein localisation to telomere
Parent terms: is a regulation of establishment of protein localization to telomere; is a positive regulation of establishment of protein localization
Regulates: positively regulates establishment of protein localization to telomere
